Organism: Homo sapiens
Source: Harmonizome dataset HMDB Metabolites of Enzymes
Set type: metabolite
Association: protein-metabolite associations by manual literature curation
Measurement: association by literature curation

Genes (77):
ATP10D, ATP8B4, ATP10A, PITPNB, PTDSS1, PLSCR4, PLA2G12A, PLA2G2A, PLSCR5, ATP11B, PLA2G15, PLA2G2E, PCYT1A, LYPLA1, PCYT1B, SCGB1A1, ATP8A1, PLD3, PLSCR2, LCAT, ATP8B3, ATP10B, ABCB4, PLA2G1B, PLD6,
PLA2G2C, ATP9A, LYPLA2, PLD1, PLCD3, PLB1, PLA2G5, PLA2G4D, CHPT1, SGMS1, PLSCR3, PLA2G4F, PLA2G2D, MOGAT2, PLA2G6, PITPNM1, APOA5, LRAT, PNPLA6, PITPNA, ARFGAP1, PEBP4, ATP8A2, LPCAT1, PLA2G4E,
PEBP1, PLA2G4C, LPCAT2, PLA2G10, PLA2G4A, CHKA, LPCAT3, PLD4, PLA2G4B, ATP8B2, PLA2G3, CEPT1, PLD2, PLA2G12B, PITPNM2, ATP8B1, PCTP, ATP11C, SGMS2, PLA2G2F, PLTP, CLC, PLSCR1, BDH1, PITPNM3,
ATP11A, PEMT

Gene set: PC(14:1(9Z)/16:1(9Z))
Link: http://www.hmdb.ca/metabolites/HMDB07903
